Organism: Macaca mulatta
Source: Gene Ontology annotations
Aspect: biological process
Evidence codes: IBA biological aspect of ancestor; IEA electronic annotation

Genes annotated directly (3):
- BCL2L1 (BCL2 like 1): involved in, IEA
- FZD3 (frizzled class receptor 3): involved in, IEA
- DFFA (DNA fragmentation factor subunit alpha): involved in, IBA; IEA

GO term: negative regulation of execution phase of apoptosis
Any process that stops, prevents or reduces the frequency, rate or extent of execution phase of apoptosis.
Identifier: GO:1900118
Synonyms: down regulation of execution phase of apoptosis; down-regulation of execution phase of apoptosis; downregulation of execution phase of apoptosis
Parent terms: is a negative regulation of apoptotic process; is a regulation of execution phase of apoptosis
Regulates: negatively regulates execution phase of apoptosis
